# LINC01266

Organism: Homo sapiens
Source: Enrichr library lncHUB lncRNA Co-Expression
Set type: genes whose expression correlates most with the named gene across public RNA-seq samples
Resource: https://amp.pharm.mssm.edu/lnchub/

Genes (100):
- ACSS3 (acyl-CoA synthetase short chain family member 3)
- AFF1 (ALF transcription elongation factor 1)
- APH1B (aph-1B gamma-secretase subunit)
- APLP2 (amyloid beta precursor like protein 2)
- ARHGAP5 (Rho GTPase activating protein 5)
- ARHGEF12 (Rho guanine nucleotide exchange factor 12)
- ARL6 (ARF like GTPase 6)
- ATP6V1A (ATPase H+ transporting V1 subunit A)
- BBS9 (Bardet-Biedl syndrome 9)
- BBX (BBX high mobility group box domain containing)
- BLTP1 (bridge-like lipid transfer protein family member 1)
- CAPS2 (calcyphosine 2)
- CARF (calcium responsive transcription factor)
- CC2D2B (coiled-coil and C2 domain containing 2B)
- CCDC144A (coiled-coil domain containing 144A)
- CERT1 (ceramide transporter 1)
- CHIC1 (cysteine rich hydrophobic domain 1)
- CLN5 (CLN5 lysosomal BMP synthase)
- CLNK (cytokine dependent hematopoietic cell linker)
- CMTM4 (CKLF like MARVEL transmembrane domain containing 4)
- CNTN4 (contactin 4)
- COL4A3 (collagen type IV alpha 3 chain)
- COL4A4 (collagen type IV alpha 4 chain)
- CREBL2 (cAMP responsive element binding protein like 2)
- CREBRF (CREB3 regulatory factor)
- CRYBG3 (crystallin beta-gamma domain containing 3)
- CUL5 (cullin 5)
- DGKI (diacylglycerol kinase iota)
- DNAJB14 (DnaJ heat shock protein family (Hsp40) member B14)
- ELOA2 (elongin A2)
- EPM2AIP1 (EPM2A interacting protein 1)
- FBXL17 (F-box and leucine rich repeat protein 17)
- FBXL2 (F-box and leucine rich repeat protein 2)
- FER (FER tyrosine kinase)
- INPP5J (inositol polyphosphate-5-phosphatase J)
- INTU (inturned planar cell polarity protein)
- JADE1 (jade family PHD finger 1)
- JMY (junction mediating and regulatory protein, p53 cofactor)
- KIAA1328 (KIAA1328)
- KLHL3 (kelch like family member 3)
- LIN7A (lin-7 cell polarity scaffold A)
- LURAP1 (leucine rich adaptor protein 1)
- MECP2 (methyl-CpG binding protein 2)
- MICU3 (mitochondrial calcium uptake 3)
- MINDY2 (MINDY lysine 48 deubiquitinase 2)
- MOB1B (MOB kinase activator 1B)
- MTMR10 (myotubularin related protein 10)
- MYO9A (myosin IXA)
- NFAT5 (nuclear factor of activated T cells 5)
- NR1D2 (nuclear receptor subfamily 1 group D member 2)
- NR3C2 (nuclear receptor subfamily 3 group C member 2)
- OR1B1 (olfactory receptor family 1 subfamily B member 1)
- OR1L8 (olfactory receptor family 1 subfamily L member 8)
- PDE1A (phosphodiesterase 1A)
- PIK3C2A (phosphatidylinositol-4-phosphate 3-kinase catalytic subunit type 2 alpha)
- POLK (DNA polymerase kappa)
- PPARGC1A (PPARG coactivator 1 alpha)
- PRDM5 (PR/SET domain 5)
- PRKAR1A (protein kinase cAMP-dependent type I regulatory subunit alpha)
- PTCHD4 (patched domain containing 4)
- PTPN21 (protein tyrosine phosphatase non-receptor type 21)
- PTPRM (protein tyrosine phosphatase receptor type M)
- PURA (purine rich element binding protein A)
- PXK (PX domain containing serine/threonine kinase like)
- RBMS3 (RNA binding motif single stranded interacting protein 3)
- RNF152 (ring finger protein 152)
- RRAGD (Ras related GTP binding D)
- SHE (Src homology 2 domain containing E)
- SLC16A7 (solute carrier family 16 member 7)
- SLC26A7 (solute carrier family 26 member 7)
- SLC5A3 (solute carrier family 5 member 3)
- SNX13 (sorting nexin 13)
- SPMIP2 (sperm microtubule inner protein 2)
- STPG2 (sperm tail PG-rich repeat containing 2)
- SVIP (small VCP interacting protein)
- SYT10 (synaptotagmin 10)
- TBC1D1 (TBC1 domain family member 1)
- TBC1D19 (TBC1 domain family member 19)
- TDRP (testis development related protein)
- THSD7A (thrombospondin type 1 domain containing 7A)
- TMEM245 (transmembrane protein 245)
- TRAK2 (trafficking kinesin protein 2)
- TRMT9B (tRNA methyltransferase 9B (putative))
- USP51 (ubiquitin specific peptidase 51)
- UTRN (utrophin)
- ZBTB20 (zinc finger and BTB domain containing 20)
- ZBTB4 (zinc finger and BTB domain containing 4)
- ZC2HC1A (zinc finger C2HC-type containing 1A)
- ZC3H6 (zinc finger CCCH-type containing 6)
- ZCWPW2 (zinc finger CW-type and PWWP domain containing 2)
- ZDHHC2 (zDHHC palmitoyltransferase 2)
- ZNF154 (zinc finger protein 154)
- ZNF19 (zinc finger protein 19)
- ZNF431 (zinc finger protein 431)
- ZNF441 (zinc finger protein 441)
- ZNF483 (zinc finger protein 483)
- ZNF493 (zinc finger protein 493)
- ZNF780B (zinc finger protein 780B)
- ZNF844 (zinc finger protein 844)
- ZYG11B (zyg-11 family member B, cell cycle regulator)
